# GM97 (part 2 of 2)

Organism: Homo sapiens
Source: Harmonizome dataset BioGPS Cell Line Gene Expression Profiles
Set type: cell line
Association: gene-cell line associations by differential expression of gene across cell lines
Measurement: gene expression by microarray

High expression, continued:
H3C6, ZNF665, LAMA2, RUNDC3B, DUOX2, ROBO3, KLF9, SLC35D2, SNCAIP, PPP4R4, OR2B2, ABLIM3, SHPK, SMG1, GRK1, SLC45A2, RAB33B, DRC11, MAK, RBMS3, TMEM100, ASAH1, CD96, CSRP3, MALT1,
AFDN-DT, ENAH, ZNF175, INS, C1QA, HNRNPH1, NUP54, DNAJC13, OAZ1, NDUFA10, MYL1, TFAP2C, SKA1, CD69, LY96, JAK2, LCMT2, CA3, ECEL1, SRSF5, MAGEA4, CFL1, MFSD6, CCL22, TMPRSS3,
TMSB4Y, CPNE3, SUMO1, ARL15, MRPL20

Low expression (1886):
LMAN1L, THRB, STRA6, IGSF1, IL19, AUP1, SLC6A12, TPSB2, IL22, GPR12, EXTL1, POLDIP2, UNC93B1, CYP19A1, NTSR2, PRR15L, ALOX15B, PARL, LOC79999, ICAM5, ADAMTS12, VENTX, CNTN2, CPLANE2, LGALS2,
REPIN1, IL2RG, POU5F1P3, OR2S2, SELPLG, AKAP3, P2RY4, PCDHB11, CHODL, KIAA0586, FOXK2, TAF10, IGKV3-20, KCNQ1, TERF1, KCNMB4, KCNC2, GGTLC1, MYH7, SERPINB9, CCNP, CRLF3, TSHZ2, SLC14A2, LIG3,
PGP, LCT, ARHGDIG, PRPSAP2, OVGP1, CD1A, FFAR3, DHODH, C10orf95, SH3BP1, PADI2, GDF2, SDS, CD101, ASAP1-IT1, PCDHA10, ELL, FGF16, KCNMB2, ZNF507, FOXB1, PCDH17, NEUROG3, KIAA1614, KRT2,
MAIP1, CDX1, CBX2, PTGS1, PTOV1, OR3A3, SCAP, MEPE, SLC66A1, EPHB1, ZNHIT2, RDH16, TRPM6, EXOSC7, C8A, HMBS, LUZP4, ERAL1, SPON2, RNF13, PPFIA2, TTC27, CTSW, EXOSC5, NDUFAF4,
SERPINA6, SMARCAL1, CTNNBIP1, MRPL48, TM4SF4, MAPK8, OR10J1, MTMR11, RNF186, ACAD10, ZMYND10, TRIM15, DHRS12, SLC7A9, SIRT7, OTUB2, STAG3, GFOD2, GPR15, H3C8, UGT2B28, KCNA2, PRPH2, KIR2DS1, MYOC,
EDA2R, THAP3, ARSA, PPP2R5D, ARPC3, YIF1B, SAMD4B, LYPLA2, SIRT3, KIRREL1, MAML3, COX6A1, CTF1, ATXN2, GDAP2, ARF5, RHPN1-AS1, RHBG, ZBTB7B, FOXN1, LINC00652, PDZK1IP1, ARR3, SCN2B, PPP6R3,
NCR2, TMEM59L, SPOP, GPER1, ADGRG3, DHRS9, SUMO2, MYL6B, PTPRH, GLB1L, SLC22A17, LYPD3, BCAN, PATZ1, CLDN17, SLC68A1, AHCYL1, IFT38, WARS1, PIGF, CCNJL, TAF6, TFCP2L1, PDE6B, FAM86C1P,
MAP3K2, NUP88, HHLA1, NME1, ZNF747, GRHL2, PRM1, ZNF343, MYOG, SCNN1G, DEFA5, PCCB, HIVEP3, TIAL1, GZMK, ZNF767P, PLA1A, PABPN1, TMPRSS6, H2AC15, AFTPH, TAAR5, R3HDM2, MYO15A, MACO1,
FOLR3, PCDHA3, NEK11, PIK3C2G, APOBEC1, SURF2, MAD2L1BP, PAFAH1B2, KIAA0930, MORN1, SART1, HSPBP1, NECTIN1, TAF5L, ZNF646, PRDM14, H3C3, LOC100131532, SLC43A1, IFNA14, FASN, ZNF589, TRABD, EPB42, NSD1,
WDCP, ACTA1, FZD9, IGHD, PPM1F, PUS7L, LHPP, SLC26A10P, INHA, ACBD4, LOC157562, MAP3K14, PPP5C, CST4, H4C1, MRPS15, METTL16, B3GAT1, TAL1, IL17RA, PPM1B, BTN2A3P, CSTF2T, TNFRSF4, ZNHIT3,
DLEU1, TRIM48, MPHOSPH10, CD53, ING4, COL17A1, INA, ARHGAP44, ZNF606, POU3F4, CYTH4, CD247, ZNF133, ALPG, KCNA6, CHRNB1, KLK10, KDM2A, PGGT1B, CXCL10, HOXA6, LIPC, SEMA6C, PPP1R10, PDZD7,
NEU3, MRPS2, KLK14, WIPF2, CHST4, MRPL12, CBLN1, GRIP2, PPFIA3, TTLL3, CACNA2D1, E2F4, NOL12, LOC729164, ACVRL1, FAM120C, BARX1, ACTR1B, TYR, ALOX12P2, DMWD, LRRC20, FLRT1, SLC35F6, NME6,
AARSD1, TNK1, NT5DC3, GPRC5D, TRIAP1, IL24, CENPS, PTH1R, TARP, CUBN, KCNC3, NOTCH3, MRPL42, DDX23, EFHD1, IZUMO4, LRRC32, CBY1, EIF2B1, SIGLEC1, CNP, TSPAN1, ZNF446, SASH3, APOL6,
ANKRD26, GIMAP4, OR2W1, CCDC177, DOK3, GLI3, AIF1, MATN4, CHIA, LOC155060, MSL1, MPP2, PAX7, TNS4, SLC5A2, KRT83, RNF19B, SHC3, ASCC2, CGGBP1, WFDC2, FUT3, SIAH2, MEFV, MRPL4,
GLUD1, MTMR4, NCOA2, A4GNT, IL9R, MRPS18A, ITGA2, NSUN5P1, FRMD8, KLC2, SLC29A3, NXF2, B9D2, HOXA3, GRID2, SPR, LINC03124, ZNF227, MTA1, CRABP2, NFATC3, LHB, MCCC1, PSMB6, RENBP,
TSPAN32, PDE6A, RSPH6A, DCXR, SIX5, TREM1, GCGR, GFI1B, ADAM11, RBP3, RPL19, OR7E47P, EMID1, ZBTB32, RASAL1, CWF19L1, CCDC33, TMEM8B, STARD3, SLC6A13, GPT, SLC13A3, IGKC, IHH, HOXA11,
PRRX2, FAM153A, CD27, BOK, CHST8, NDC1, CLK2, CACFD1, NIPSNAP1, ZNF586, CTLA4, LILRA6, MYO1A, MAST4, ADAM30, ZNF510, TCL1B, PGAP4, APEH, MMACHC, PTCD1, KCNA4, TIMM9, ZNF580, SYT2,
EFCAB6, GBX2, GABRA4, HCRTR2, LOC440792, CLEC16A, NKIRAS2, MOB3B, FER, GREB1L, CAV3, MASP1, NHERF4, ZFTRAF1, HSF2BP, POLDIP3, LTK, C3orf18, OBP2A, CHAC1, GDPD2, FEV, HYAL3, FGF22, RPH3A,
USP21, VTN, ZNF239, POU2F1, CLPS, RPS7, COG2, RHOBTB2, MRPL41, ZNF34, ADAMTS13, RCVRN, TIMM23, CRYGC, SFTPD, PFKFB4, NAA80, GTF2IRD1, RGS6, TOP3B, BCL9, HDDC2, SUPT7L, GCHFR, SCYL2,
PMS1, ADA2, CNOT3, NPHS2, VPS54, H2AC14, CS, SPTBN5, AGRP, TEDC2, EIPR1, PIK3C2B, FGF4, CAD, CEBPG, ATP5F1B, C1QTNF1, SLC4A1, SMG9, MAP1LC3C, RBMXL2, CAPN10, POLR2C, MIR9-1HG, CDO1,
AHCYL2, EPPK1, GALNT6, TMPRSS2, RBP1, NUDT18, BATF, SEZ6L, DRG2, MUC6, DDN, DALRD3, SEC24C, ZFYVE9, PRY, GRK3, CBS, ALKBH4, SIRAL2, HAO2, NIP7, ZNF273, ADRA2A, NLE1, THEM6,
BIK, LOC100507424, CHAD, CD80, MGAT1, HRH2, ELF1, HPSE, CALCB, CEACAM4, B4GALT2, CAMK2B, SDHAF1, ELN, ANAPC5, CCIN, CSF1R, NKX6-1, CLSTN3, KDM8, RDH11, RPL3L, GPR153, FGD1, RANGAP1,
HOXB5, KYAT1, LHX1, ADAM17, IL21R, BHMT, BCL11A, CCT7, GALK1, RPAP2, KIR2DS5, ALX4, NR1H4, UBXN1, FPR3, QPCTL, BNIP1, ZNF8, FBXL15, GEMIN8, UBAC1, ALDH18A1, PDE1B, CRY2, CCR10,
ERBB4, ZNF35, TAS2R1, ZNF14, ABCA3, SLC7A5, RNF185, CNNM2, MYLIP, CDSN, H6PD, ZNF365, FZR1, OR7E156P, ME3, PPP1R37, XKR8, PRKCZ, STON1, CYP4F2, ZNF222, MAP3K4, INTS15, RPLP0, GLYR1,
NACA, KRT3, ACRV1, HMX1, INPP5K, LOC145678, KIF25, ZDHHC14, NAT2, KLHDC8A, A4GALT, PGPEP1, PAFAH2, WDR19, CDH22, RAP1GAP, SCO2, DGUOK, DHX58, GPX2, FUT2, FLT3, HABP2, FOXH1, PTGIR,
SDAD1, MPPED1, CCDC170, OSGIN1, OXLD1, ARHGAP45, SLC1A5, PTGIS, ITGA10, NR1H3, CHRNA5, BET1, SPAG11A, ESPN, TMEM53, FMOD, ANG, RNF121, FTCD, TOM1, CYP2R1, PDIA5, P2RY6, UBE2D4, INHBC,
BTG4, TOMM22, MALL, BRSK2, LSAMP, CBX7, ABCB6, OSBP2, SMARCD2, MAS1, UNC119B, USP18, NBEA, GGT5, POR, PHYHIP, CKMT2, PPIL2, KCNK10, P2RX2, PRSS22, AHSA1, MED24, TADA3, STATH,
CAMK1G, MMP15, KDR, DIPK2B, PIGQ, YY1, GDAP1L1, HSF4, IFI6, CCKBR, SLC35C1, ZNF33B, CCT2, ZNF552, H3C11, AATF, DOK4, RLBP1, KEAP1, MARS1, CST5, BRAF, VN1R1, VPS33A, MAP4K1,
TNNI3, ZSCAN9, FGFBP1, GPR137, SEMA7A, EGFL7, TP53TG1, ADRM1, RAB4B, PCSK1N, SEMA4A, CERS2, NMUR1, BAZ1B, RFPL2, TBKBP1, GDF3, LY6G6C, AQP2, PIGL, CDK6, SH2D3C, CYCS, ABHD18, PICK1,
OPN1SW, PRDM5, RAB26, DNAH17, TRMT61B, STK26, EYA3, NUP62, USH1C, PAMR1, POLM, ECHS1, VPS4A, CYP2A7, PSORS1C2, TOP6BL, MKS1, PIK3IP1, SYNGR2, SDK2, ABHD10, ANGPTL4, GKN1, SLC25A1, MECP2,
PRDM10, HOXD9, CHRD, P3H3, CIAO3, H4C11, NALF2, GMEB1, NAGLU, ITPKC, PAX5, ANGPT4, SUMO4, THOC5, PRDM11, NME5, CANT1, FCRL2, EIF2AK1, FBXO21, CISH, CFAP69, POF1B, IQSEC2, IL12RB1,
THPO, TMEM147, CBX6, BFSP1, PIK3R2, LOC100130741, UBE2O, CFAP410, RIMBP2, TSBP1, GNA15, CDH5, PRSS50, ABCF3, CCT4, FBXW7, BPI, C2orf42, GPS2, KCNJ6, CBFA2T2, FKBP4, ZBTB25, CCDC106, NT5C,
STRADA, SNCB, ANKFY1, GNG3, POLR3D, TPM3, CELA3B, GAREM1, SUPT5H, ARHGAP4, PIWIL2, HCG9, NGLY1, PCDHB12, MVB12B, GPBP1L1, NR2F6, FNDC4, CD38, WNT7A, PRSS8, MPDU1, INPP5J, KLHL4, CIAPIN1,
FBXO7, ZNF74, LMTK1, KIZ, NTSR1, NDRG4, RPS29, PTPN7, NECAB2, SMAD9, PAF1, CYBC1, NSG2, SELENOT, KSR1, PPP1R2C, MYCBP, SPTBN4, LOXL3, FAM90A1, MARCHF5, BTG2, RDH8, ZBTB22, PGAP3,
ZNF154, GFRA2, ASIC4, MED13, IVL, IMMT, RPS3, CIDEB, BPHL, FMO4, EFNB1, ADGRB2, PLEKHG6, TMEM97, POGLUT1, AKIRIN1, MAD1L1, PML, DENND2D, RNF126P1, PYCR3, CELF3, MLH3, HIRIP3, FRMPD1,
MC2R, KNOP1, GFRA4, HPX, LIMS3, DNAL4, FOXI1, PHOX2B, TUSC2, PSMD10, AKAP1, USB1, FBXO2, INKA2, ACADVL, EGFL6, H3C2, KRT13, SLN, MAPKBP1, RPS6KA4, POLR3B, NOLC1, MTMR3, ANKLE2,
GNMT, WDR3, CLDN10, KIR2DL2, APOA1, ABCD1, XPNPEP3, RHCE, PTAFR, CEP72, HAPLN2, HOXA4, GPSM3, SLC5A6, PPCDC, BATF3, MYBL2, UBE2N, ARHGAP24, SMUG1, FCER1G, GCDH, HNRNPUL1, PCBP1, CEBPZ,
MICAL1, NOTCH4, SOHLH2, STX17, DUX4L8, MCAT, RPP40, VIPR2, CBX8, PTGES3, UBR7, NPAP1, SMARCC2, SCD, MRM1, SLC28A2, RAD23A, MIER2, NMT1, COBL, TKT, COLEC10, XYLT2, YWHAE, RRP7A,
DMBT1, ABCB8, SERPING1, STAT6, SHBG, OGDH, RFX2, AAMP, FXR2, DPF3, APLNR, AREL1, ORMDL2, LEFTY1, PSME3, SPOCK2, CTRC, PSMD11, ENTREP1, SPATS2, GPHN, LMO1, ARF3, MED18, PHB1,
CRELD1, PARP11, PDLIM1, FBP1, USP11, DDX56, PSD4, THAP11, CCT6B, YAF2, CD320, RPL10A, DDB2, URB1, GUCA2A, DHX8, H2AC13, RUVBL1, CD300C, ACAP1, SF1, HAP1, RECQL5, DDX41, USP5,
THSD4, DDIT4, GPR32, PYCR1, HAAO, ADRA2B, CRMP1, ABHD8, PBXIP1, MAP2K6, CD1B, TFF3, CAND1, SSTR4, KAT2A, CD19, CSK, NSUN3, NRSN2, LEFTY2, METAP2, UTP3, ANXA9, HK2, TMEM63A,
IFRD2, DUSP13B, ADCY6, ASNS, KLK1, ASCC1, FBLN5, PA2G4, MOCS1, GGT1, VEZF1, HSP90AA1, MAPK7, MED20, AEN, KLHDC4, SLC61A1, DOC2B, GSTA1, FUT1, KAT6B, CUX1, MLX, NELL2, MIA,
PACSIN3, KCNA1, CDCA4, CTDP1, S1PR4, SRPK2, SPTA1, CC2D2B, RIN3, DCLK2, ALKBH1, PRR5, STARD8, CCKAR, SORD, ARB2A, ZC3H12A, ISLR, ARHGEF7, KLHL11, SACK1E, ALDH3A1, CTIF, C14orf93, HTR5A,
ZNF248, ALPL, PEBP1, HIF3A, PLEKHG3, SUCLG1, NBR2, HERC3, POP5, MRNIP, APBB1IP, CLSTN2, MAP2K2, NISCH, AGER, RAD51C, MRPL58, PLEKHA4, SNRNP35, GH1, COLEC11, STX6, PHB2, RPS6KA1, ATIC,
TTC4, RPL10L, ADD3, NEDD8, SNHG20, MRPS7, OLFML2B, SOCS1, DTX3, SMIM8, USP20, TGFB1, MRPL18, ZNF174, SHMT2, WIPI2, HOXC5, RFX5, VCX2, DUSP8, CACNB1, SLC25A40, HLA-DRB1, IGLJ3, MT3,
TRPM8, PHKG2, EIF3E, SH2B2, BEST2, RANBP10, GEMIN4, ADCYAP1R1, BDKRB2, SPO11, PRKACA, PSMD9, MAPKAPK5-AS1, GPS1, DENND1A, GNA14, JPH2, PRKD2, ECHDC3, MMP11, PLPPR1, BRD2, PPP6C, ADCY1, PMFBP1,
LRRC14, LRRC23, CACNG4, APRT, NXPH4, PDHX, ART1, VAX2, CXCR3, AQP7, PSME1, MVD, PAXIP1, BMP15, PLA2G10, EML4, KLK2, CASR, IFT20, BCL7A, FZD6, OTUD7B, AAAS, SMG8, SIVA1,
ARK2N, NUDC, STAP2, TTC38, CEACAM1, EBI3, SLC25A11, RPL35, HOXB9, IKBKG, GANAB, ARHGAP5, ACTR3B, GATA4, SLC35F2, ADAP1, BAIAP2, RC3H2, POLG2, UBE2G1, KPNB1, GRIN2D, MYH14, RHOT1, FAM234B,
TESC, HTT, LIM2, DRD3, NSD3, ABT1, PRLH, EDC4, ADARB2, UFC1, TCP1, LINC00574, ECE2, RPS8, ALG8, LY6D, BID, ACACA, ATP5MC2, HAND2, SLC9A3, CACNA1I, FLRT3, PSTPIP1, XDH,
CIDEC, SST, CTSZ, SPTB, STK25, MTMR8, CARM1, PCSK7, SERPINA5, CDCA3, PRIM1, HLCS, TRIM17, ASH1L, WDR25, SP1, CLXN, ADD2, TRBC1, KTN1, PGAM1, EIF3B, CATSPERZ, ORC1, MRPL35,
CLNS1A, KLF3, RPL36, MAP2K3, P2RY2, ARSF, FAIM2, ST3GAL5, TAF4B, H1-3, CLCA4, SUPT3H, ELSPBP1, GUCY2C, CNOT9, DEPTOR, LY6H, PPA2, ERP29, NCKAP1L, PRKCD, MRPL46, ZBED4, GPR21, ARID1A,
SERF2, VPS9D1, PPM1G, CHRNA3, ZNF696, ABCB9, WDTC1, PGD, ATF6B, DENND4B, FRAS1, SLC22A2, AP1G2, MLXIPL, ACSBG2, SIX1, PPM1E, THAP4, MAGEC1, EMC1, NPEPPS, KCNIP2, EGLN3, SLC4A5, RGS16,
TNFAIP2, HNF1A, RNF2, IL16, RCOR1, DCP1A, KRR1, CHST10, SLC2A9, RNF34, RAB38, DBP, PDK2, MPST, MMP7, FBXL18, SPATA2, EFNB3, CRYGA, ADA, PTPRN, CELSR2, NFKB2, APPL2, RBM10,
ATP6V0A2, TERF2, FNBP4, IL17RB, ARL4A, H3-3B, DNAJB9, RPL23A, ATG16L1, CES2, XPOT, LOC220077, HBD, PRKACG, CLC, RPL41, TAAR3P, LSP1, CA5BP1, IL15RA, MEA1, PSMB5, UTP18, SLC35B1, TSEN34,
MIF, ZNF136, GBA3, HSPD1, EEF1G, WRAP53, ZSCAN32, IGLV6-57, LINC00339, LFNG, PCBD1, DVL3, CES3, HBZ, ZNF862, NUP37, PLA2G6, TMEM214, CTSO, DDX52, SLC13A2, CABP5, SUZ12, RPL32, USP14,
CSF3, GRB7, FUCA1, GABRA6, PITPNM3, KCNJ4, DEPDC5, PADI3, POLR3E, H2AC4, FUT8, FSTL4, MMD, MAGEA8, KIR2DS4, RPP38, GPR6, SRCAP, POLRMT, PRR13, ZC3H3, NFYC, LTBP1, TUFM, DUSP26,
PAK4, CSNK2A2, GARRE1, NDUFB8, RPL36A, CD84, RGS19, PFKFB1, PKD2L1, RBFOX1, BTNL3, LCN2, SLC1A6, A1CF, NPM3, AHDC1, MTSS2, KBTBD11, SMYD5, TPI1, TMCC1, HAX1, ATP7B, LTA4H, PPP2R1A,
PAIP2B, ZNF195, EIF2AK2, APOD, BUD23, NFU1, NOCT, S100A1, KLHL12, UBAP1, SPINK1, TAF1, RABGGTA, SNRPG, PORCN, PAQR6, RLIG1, MAP6D1, PRG3, OR1G1, UBIAD1, C1QBP, LGALS4, GEMIN6, AKR1A1,
CDKL1, PRPF4, IRS4, FADS1, WNT6, AIRE, CWC25, GALK2, PRSS12, CYP17A1, ZMAT5, PRAMEF11, MMP8, THADA, LAT2, RPL17, HDAC2, DCTN2, EPX, HSD17B3, STK16, PPP1R14B, CLCN5, NHEJ1, DLX6,
TNK2, BCR, SEC14L5, UPF1, PSMD3, TCTN1, EIF4A2, AMT, MIOS, IPO8, DPF1, CPNE7, SENP3, AVPR1B, UBFD1, GADD45G, NXN, TPSG1, PRMT7, RPSA, CYP11B2, TERF2IP, TLK2, KCNS1, FAM3A,
GJB5, HDGF, DTX2, TNFRSF11A, OR2B6, DLD, RSL24D1, TPK1, ZNF264, DAO, FABP2, ZNF480, IGHM, ALDH1L1, TPPP3, RBM23, ODF1, PTPRU, MAP4K2, GK3, LINC01587, ORC2, FLOT2, MYCL, RBP4,
PRDX3, B3GNT4, VIPAS39, ADSL, DUSP2, EIF2B3, TENT5C, PEX6, IL17RC, CDC42EP2, ZFAND1, RPL27, C1orf115, HSP90AB1, C19orf73, CELSR3, HR, B3GNT3, KLRG1, TET3, MOGS, TMEM106C, PRKX, CXADR, RNFT2,
FLJ42627, THYN1, F2, MAL, H4C4, GRHPR, RALGDS, EED, NSMF, NOSIP, POP1, COQ8B, PHACTR4, ZBTB48, EIF5, NOD1, SPECC1L, ZDHHC24, SMO, GRWD1, PGLYRP1, GAR1, CRYGB, MKKS, ATP5F1D,
FANCC, FKBP8, PLA2G15, H3C12, CYP27A1, SLCO2A1, PTCH1, PRMT1, PEX10, KANSL2, PSME2, TMEM242, BZW2, WAC, SYP, RASIP1, RLF, KMT5A, USP48, TOPBP1, CHST1, KRT23, SPMAP2, CFAP74, CCNT1,
CFHR2, ZNF768, RABEP2, CNTFR, DENND3, KCNQ1DN, ACP6, TKFC, PIP, ARRB2, DRICH1, EXD3, NLGN3, SDF2, HDAC4, TRAPPC12, LIPE, GRB2, ZNF668, FAAP100, PTPRT, RASL10A, CLDN3, CHD8, PTGES,
RNF216, ARID3A, PAX1, MZT2A, GABARAPL3, BORCS6, RPS10, PDIA6, AKAP10, BLMH, TMCC2, FGFR4, F12, COL4A6, BAX, LOC100507397, KCTD13, PDSS1, RAN, NDUFB1, MIIP, ASB7, KRT15, TACR2, C3AR1,
CCDC68, ARL6IP4, PKD1L1-AS1, C11ORF48, INTS12, EFNA3, CLCN2, DDX24, TSPYL2, RB1, NOS1AP, HDHD3, GPATCH4, INSR, GZMM, RNF10, POLD1, CNOT1, ZDHHC8BP, ARHGEF1, SLC52A2, AGFG2, LETM1, MARK1, AMELX,
ZBTB7C, ZKSCAN7, DVL2, MACROD1, ANP32CP, FECH, ANKZF1, ROGDI, TPRKB, RAB11FIP2, PDIA4, YJU2B, IFNAR1, DGCR2, FASTKD2, GAA, ITGAX, CCNI, RBKS, GNG4, AMZ2, KCNE2, WNT3, TNNC1, SIGLEC5,
NDUFA3, PPT2, SCARB1, HDAC11, GTPBP2, YY2, CLBA1, CETN1, TCEAL2, DAPK2, ZNF16, WDR74, TIAM2, MBD5, EIF3I, EPS8L1, LIMK1, EIF3L, FBXW10B, CD5, GRM4, KHK, CYP2B7P, FABP5, GARS1,
TNF, ACSS3, KCNMB3, FXYD2, ACIN1, ZNF324, KRT6B, NPY6RP, CHEK2, PLAGL2, SRSF9, FBXL8, BAK1, ANKMY2, HSPE1, HADHA, ERC2-IT1, TMEM11, SRP72, ARMC6, ARPC1B, IMPDH2, NCF2, DHX38, HOMER1,
RFC4, AP1M2, IL1B, POLR2H, PCK2, ZKSCAN1, NPY5R, MTIF2, TMEM40, CNR2, PPM1D, DISC1, CAPN5, ENOX1, DEFA6, JAM2, BPTF, DPAGT1, HELZ, ERBB2, SGPL1, CLCA1, ADAM23, TRIM46, BTK,
OLAH, COPS6, COMMD9, MVK, ZC3HAV1, BYSL, TRIM28, CDH15, EXT2, MIS18A, CTDSP1, ZNF224, EXOC7, ATP5F1C, KLF13, PECR, GFER, CACNB4, PRRG4, TNFRSF8, SPRED2, GSTM1, FOXN2, SPINK5, FGD6,
DOK2, RHOF, LRRK1, SREBF1, IRX4, SNAP29, ITPKA, HDAC5, TCOF1, KIR2DS2, TUBB1, RUNX3, HCG4B, CYP27B1, SUOX, TULP1, SH3GL3, GTF2H4, CDT1, HNRNPC, RGS17, FAM30A, AGPAT1, SEMA3B, TMEM177,
GRSF1, MUC3B, DEFB126, ATAT1, FCGR2B, AANAT, TRIM66, PIAS4, PSMC5, POU3F1, UBASH3A, MED21, CEP70, RNF39, CHD1L, RAB17, P2RX3, SPANXC, PSME4, ADGRA3, COASY, FICD, RERE, UBL5, REM1,
STARD5, VCPIP1, CHRM4, CDK18, PYHIN1, RANGRF, SLC6A15, THAP10, SERPINF2, TMEM39B, DCLRE1A, SSB, KLF8, SIN3B, DYSF, RPS16, CAVIN2, IGF2BP3, MAN2C1, ALPP, AMMECR1, SCAMP5, AKT1, MTPAP, SF3A2,
ATP6V1F, MRPS33, AFF4, EIF4A1, NFKBIA, BRD4, OCA2, FAAP24, HOXB7, COQ8A, IFT46
